beta-1,3-galactosyl-O-glycosyl-glycoprotein beta-1,3-N-acetylglucosaminyltransferase activity
Sus scrofa, Gene Ontology annotations

Catalysis of the reaction: beta-D-galactosyl-1,3-(N-acetyl-D-glucosaminyl-1,6)-N-acetyl-D-galactosaminyl-R + UDP-N-acetyl-D-glucosamine = N-acetyl-beta-D-glucosaminyl-1,3-beta-D-galactosyl-1,3-(N-acetyl-beta-D-glucosaminyl-1,6)-N-acetyl-D-galactosaminyl-R + UDP.

Identifier: GO:0047223
Parent terms: is a acetylglucosaminyltransferase activity; is a catalytic activity, acting on a glycoprotein
Aspect: molecular function
Evidence codes: IBA biological aspect of ancestor

Genes annotated directly (1):
- POMGNT1 (protein O-linked mannose N-acetylglucosaminyltransferase 1 (beta 1,2-)): enables, IBA
